Organism: Bos taurus
Source: Gene Ontology annotations
Aspect: biological process
Evidence codes: IEA electronic annotation

Genes annotated directly (1):
- AOAH (acyloxyacyl hydrolase): involved in, IEA

GO term: lipopolysaccharide catabolic process
The chemical reactions and pathways resulting in the breakdown of lipopolysaccharides, any of a group of related, structurally complex components of the outer membrane of Gram-negative bacteria.
Identifier: GO:0009104
Synonyms: lipopolysaccharide breakdown; lipopolysaccharide catabolism; lipopolysaccharide degradation; LPS catabolic process
Parent terms: is a lipopolysaccharide metabolic process; is a macromolecule catabolic process; is a lipid catabolic process; is a carbohydrate derivative catabolic process
